Organism: Mus musculus
Source: miEAA, miRTarBase mature

microRNAs (2):
- mmu-miR-1191a
- mmu-miR-682

microRNA set: Edil3
